Organism: Homo sapiens
Source: miEAA, NPInter precursor

microRNAs (1):
hsa-mir-6807

microRNA set: BCLAF1
